# Dry skin

Organism: Homo sapiens
Source: Human Phenotype Ontology gene annotations

Skin characterized by the lack of natural or normal moisture.

Genes with this phenotype in their diseases (214):
- AARS1: Trichothiodystrophy (ORPHA:33364, occasional)
- PHYH: Adult Refsum disease (ORPHA:773, very frequent)
- MAP2K1: cardiofaciocutaneous syndrome 1 (OMIM:115150, 1/2); Cardiofaciocutaneous syndrome (ORPHA:1340, very frequent); Noonan syndrome 1 (OMIM:163950, 5/107)
- GSN: AGel amyloidosis (ORPHA:85448, very frequent)
- RNU6ATAC: Mendez-Johnson immunoneurologic syndrome (OMIM:621585, 1/1)
- FEM1B: neurodevelopmental disorder with behavioral, ear, and skeletal abnormalities (OMIM:621263, 1/1)
- SKIC3: Trichohepatoenteric syndrome (ORPHA:84064, occasional)
- RAP1B (RAP1B, member of RAS oncogene family): thrombocytopenia 11 with multiple congenital anomalies and dysmorphic facies (OMIM:620654, 1/1)
- NSD2: Wolf-Hirschhorn syndrome (ORPHA:280, frequent)
- IKBKG (inhibitor of nuclear factor kappa B kinase regulatory subunit gamma): ectodermal dysplasia and immunodeficiency 1 (OMIM:300291, 1/1)
- GJB3: Erythrokeratodermia variabilis (ORPHA:317, frequent)
- SPINK5: Netherton syndrome (OMIM:256500, 4/4); Netherton syndrome (ORPHA:634, occasional)
- PEPD: Prolidase deficiency (ORPHA:742, very frequent)
- CST6: ectodermal dysplasia 15, hypohidrotic/hair type (OMIM:618535, 2/2)
- ASPRV1: Lamellar ichthyosis (ORPHA:313, very frequent)
- TARS1: Trichothiodystrophy (ORPHA:33364, occasional)
- BCKDK (branched chain keto acid dehydrogenase kinase): branched-chain keto acid dehydrogenase kinase deficiency (OMIM:614923, 2/17)
- COG6: COG6-congenital disorder of glycosylation (OMIM:614576, 1/5)
- ELOVL1 (ELOVL fatty acid elongase 1): ichthyotic keratoderma, spasticity, hypomyelination, and dysmorphic facial features (OMIM:618527, 2/2)
- NKX2-5: Thyroid ectopia (ORPHA:95712, frequent)
- GTF3C3: neurodevelopmental disorder with dysmorphic facies, brain anomalies, and seizures (OMIM:621201, 2/12)
- SMARCAD1: Huriez syndrome (ORPHA:384, very frequent)
- HESX1 (HESX homeobox 1): Septo-optic dysplasia spectrum (ORPHA:3157, occasional)
- NLRP1: autoinflammation with arthritis and dyskeratosis (OMIM:617388, 1/3)
- POT1: Familial melanoma (ORPHA:618, frequent)
- SRD5A3: SRD5A3-congenital disorder of glycosylation (OMIM:612379, 5/7)
- NAGA: alpha-N-acetylgalactosaminidase deficiency type 2 (OMIM:609242)
- KIF11: Microcephaly-chorioretinopathy-lymphedema syndrome (ORPHA:2526, occasional)
- MAPK1: Noonan syndrome 13 (OMIM:619087, 2/7)
- MC1R: Familial melanoma (ORPHA:618, frequent)
- DOLK: DK1-congenital disorder of glycosylation (OMIM:610768, 2/4)
- ERCC3: Trichothiodystrophy (ORPHA:33364, occasional); Xeroderma pigmentosum (ORPHA:910, very frequent); Xeroderma pigmentosum-Cockayne syndrome complex (ORPHA:220295, very frequent)
- GINS1: combined immunodeficiency due to GINS1 deficiency (OMIM:617827, 1/5)
- CTBP1: Wolf-Hirschhorn syndrome (ORPHA:280, frequent)
- NUDCD3: Omenn syndrome (ORPHA:39041, frequent)
- NIPAL4: Lamellar ichthyosis (ORPHA:313, very frequent); autosomal recessive congenital ichthyosis 6 (OMIM:612281)
- WNT10A: odonto-onycho-dermal dysplasia (OMIM:257980, 6/10); Schopf-Schulz-Passarge syndrome (OMIM:224750, 1/1); Autosomal recessive hypohidrotic ectodermal dysplasia (ORPHA:248, very frequent); 1 more
- OFD1 (OFD1 centriole and centriolar satellite protein): Orofaciodigital syndrome type 1 (ORPHA:2750, occasional)
- RYR1 (ryanodine receptor 1): Exercise-induced malignant hyperthermia (ORPHA:466650, very rare)
- PPP2R3C: gonadal dysgenesis, dysmorphic facies, retinal dystrophy, and myopathy (OMIM:618419, 4/4)
- FUCA1: fucosidosis (OMIM:230000)
- RAG1: Omenn syndrome (ORPHA:39041, frequent)
- SULT2B1: Lamellar ichthyosis (ORPHA:313, very frequent)
- ALOXE3: Lamellar ichthyosis (ORPHA:313, very frequent)
- ALOX12B: Lamellar ichthyosis (ORPHA:313, very frequent)
- RNASEH2C: Aicardi-Goutières syndrome (ORPHA:51, frequent)
- TSHB: Isolated thyroid-stimulating hormone deficiency (ORPHA:90674, frequent); isolated thyroid-stimulating hormone deficiency (OMIM:275100, 1/3)
- RNU2-2: developmental and epileptic encephalopathy 119 (OMIM:621304, 2/2)
- DDB2: Xeroderma pigmentosum (ORPHA:910, very frequent)
- SATB1: KOHLSCHUTTER-TONZ SYNDROME-LIKE (OMIM:619229, 3/25)
- GPNMB: amyloidosis, primary localized cutaneous, 3 (OMIM:617920, 9/9)
- ERCC4: XFE progeroid syndrome (OMIM:610965, 1/1); Xeroderma pigmentosum (ORPHA:910, very frequent); Xeroderma pigmentosum-Cockayne syndrome complex (ORPHA:220295, very frequent)
- GNA11: Autosomal dominant hypocalcemia (ORPHA:428, frequent)
- ARNT2: Septo-optic dysplasia spectrum (ORPHA:3157, occasional)
- KRT1: KRT1-related diffuse nonepidermolytic keratoderma (ORPHA:530838, frequent)
- CASR: Autosomal dominant hypocalcemia (ORPHA:428, frequent)
- ATP7A: Menkes disease (ORPHA:565, very frequent)
- CDK4: Familial melanoma (ORPHA:618, frequent)
- CDKN2A: Familial melanoma (ORPHA:618, frequent)
- CYP4F22: Lamellar ichthyosis (ORPHA:313, very frequent)
- CTLA4: Classic mycosis fungoides (ORPHA:2584, very frequent); Sézary syndrome (ORPHA:3162, very frequent)
- TSHZ3: 19q13.11 microdeletion syndrome (ORPHA:217346, frequent)
- INSR: Rabson-Mendenhall syndrome (OMIM:262190); Rabson-Mendenhall syndrome (ORPHA:769, frequent)
- CAV1: partial lipodystrophy, congenital cataracts, and neurodegeneration syndrome (OMIM:606721, 1/2)
- PSMB10: Omenn syndrome (ORPHA:39041, frequent)
- ERCC2 (ERCC excision repair 2, TFIIH core complex helicase subunit): Trichothiodystrophy (ORPHA:33364, occasional); Xeroderma pigmentosum (ORPHA:910, very frequent); trichothiodystrophy 1, photosensitive (OMIM:601675); 1 more
- FDFT1: squalene synthase deficiency (OMIM:618156, 3/3)
- FGFR1: Septo-optic dysplasia spectrum (ORPHA:3157, occasional)
- TGM1: Lamellar ichthyosis (ORPHA:313, very frequent)
- OTX2: Septo-optic dysplasia spectrum (ORPHA:3157, occasional)
- KANSL1: Koolen-de Vries syndrome (OMIM:610443)
- CARS1: Trichothiodystrophy (ORPHA:33364, occasional)
- GJA1: Autosomal dominant palmoplantar keratoderma and congenital alopecia (ORPHA:1010, frequent); Erythrokeratodermia variabilis (ORPHA:317, frequent)
- CD28 (CD28 molecule): Classic mycosis fungoides (ORPHA:2584, very frequent); Sézary syndrome (ORPHA:3162, very frequent)
- GNB2: neurodevelopmental disorder with hypotonia and dysmorphic facies (OMIM:619503, 6/12)
- RALGAPA1: neurodevelopmental disorder with hypotonia, neonatal respiratory insufficiency, and thermodysregulation (OMIM:618797, 1/4)
- IFT43: cranioectodermal dysplasia 3 (OMIM:614099)
- PAH: phenylketonuria (OMIM:261600)
- TM2D3: neurocardiorenal malformation syndrome (OMIM:621379, 2/2)
- EDAR: Autosomal recessive hypohidrotic ectodermal dysplasia (ORPHA:248, very frequent); ectodermal dysplasia 10A, hypohidrotic/hair/nail type, autosomal dominant (OMIM:129490)
- MGMT: Familial melanoma (ORPHA:618, frequent)
- RMRP: Omenn syndrome (ORPHA:39041, frequent)
- ADA: Omenn syndrome (ORPHA:39041, frequent)
- RNF113A: Trichothiodystrophy (ORPHA:33364, occasional)
- NTRK1 (neurotrophic receptor tyrosine kinase 1): Hereditary sensory and autonomic neuropathy type 4 (ORPHA:642, frequent)
- BUD13: achalasia-progeroid syndrome (OMIM:621123, 5/5)
- NELFA: Wolf-Hirschhorn syndrome (ORPHA:280, frequent)
- RECQL: RECON progeroid syndrome (OMIM:620370, 3/3)
- EXOC2: neurodevelopmental disorder with dysmorphic facies and cerebellar hypoplasia (OMIM:619306, 1/3)
- DRG1 (developmentally regulated GTP binding protein 1): Tan-Almurshedi syndrome (OMIM:620641, 3/4)
- PRKD1: congenital heart defects and ectodermal dysplasia (OMIM:617364, 1/3)
- YWHAZ: Popov-Chang syndrome (OMIM:618428, 1/1)
- TG: thyroid dyshormonogenesis 3 (OMIM:274700, 1/1)
- TERF2IP (TERF2 interacting protein): Familial melanoma (ORPHA:618, frequent)
- TP63: ADULT syndrome (OMIM:103285); Rapp-Hodgkin syndrome (OMIM:129400, 1/1); Limb-mammary syndrome (ORPHA:69085, occasional); 2 more
- SOX2: Septo-optic dysplasia spectrum (ORPHA:3157, occasional)
- ACD: Familial melanoma (ORPHA:618, frequent)
- TREX1: Aicardi-Goutières syndrome (ORPHA:51, frequent)
- SLC39A4: Acrodermatitis enteropathica (ORPHA:37, very frequent); acrodermatitis enteropathica (OMIM:201100, 2/2)
- NOTCH2: Hajdu-Cheney syndrome (ORPHA:955, occasional)
- GABBR1: neurodevelopmental disorder with language delay and variable cognitive abnormalities (OMIM:620502, 1/4)
- RNASEH2B: Aicardi-Goutières syndrome (ORPHA:51, frequent)
- UVSSA: UV-sensitive syndrome 3 (OMIM:614640)
- SOX3: Septo-optic dysplasia spectrum (ORPHA:3157, occasional)
- PORCN: Focal dermal hypoplasia (ORPHA:2092, frequent)
- CLDN10: HELIX syndrome (OMIM:617671)
- EDA: X-linked hypohidrotic ectodermal dysplasia (OMIM:305100, 2/2)
- SKIC2: Trichohepatoenteric syndrome (ORPHA:84064, occasional)
- DDOST (dolichyl-diphosphooligosaccharide--protein glycosyltransferase non-catalytic subunit): DDOST-CDG (ORPHA:300536, occasional)
- SASH1: pigmentation defects-palmoplantar keratoderma-skin carcinoma syndrome (OMIM:618373, 1/2)
- EDARADD: ectodermal dysplasia 11A, hypohidrotic/hair/tooth type, autosomal dominant (OMIM:614940); ectodermal dysplasia 11B, hypohidrotic/hair/tooth type, autosomal recessive (OMIM:614941, 2/2); Autosomal recessive hypohidrotic ectodermal dysplasia (ORPHA:248, very frequent); 1 more
- TERT: Familial melanoma (ORPHA:618, frequent)
- MBTPS2: keratosis follicularis spinulosa decalvans, X-linked (OMIM:308800); IFAP syndrome 1, with or without BRESHECK syndrome (OMIM:308205, 4/15)
- CSTB: Autosomal recessive hypohidrotic ectodermal dysplasia (ORPHA:248, very frequent)
- PEX11B: peroxisome biogenesis disorder 14B (OMIM:614920)
- POLR3A: Wiedemann-Rautenstrauch syndrome (OMIM:264090, 3/3)
- SAMHD1: Aicardi-Goutières syndrome (ORPHA:51, frequent); Aicardi-Goutieres syndrome 5 (OMIM:612952)
- IL2RG: Omenn syndrome (ORPHA:39041, frequent)
- MAP2K2: cardiofaciocutaneous syndrome 1 (OMIM:115150, 1/2); Cardiofaciocutaneous syndrome (ORPHA:1340, very frequent)
- GTF2E2: trichothiodystrophy 6, nonphotosensitive (OMIM:616943, 2/2); Trichothiodystrophy (ORPHA:33364, occasional)
- SDR9C7: Lamellar ichthyosis (ORPHA:313, very frequent)
- XPA: Xeroderma pigmentosum (ORPHA:910, very frequent)
- ERCC6: UV-sensitive syndrome 1 (OMIM:600630, 1/1); Cockayne syndrome type 2 (OMIM:133540)
- CLDN1: neonatal ichthyosis-sclerosing cholangitis syndrome (OMIM:607626)
- CAMK2B: intellectual developmental disorder, autosomal dominant 54 (OMIM:617799, 1/10)
- KIF15: 21q22.11q22.12 microdeletion syndrome (ORPHA:261323, occasional)
- KDSR: Erythrokeratodermia variabilis (ORPHA:317, frequent)
- RIPK4: CHAND syndrome (ORPHA:1401, frequent); Bartsocas-Papas syndrome 1 (OMIM:263650, 3/4)
- POLH: Xeroderma pigmentosum variant (ORPHA:90342, frequent)
- ERCC8: Cockayne syndrome type 1 (OMIM:216400)
- LIPN: Lamellar ichthyosis (ORPHA:313, very frequent)
- PEX7: Adult Refsum disease (ORPHA:773, very frequent)
- DPP9: hatipoglu immunodeficiency syndrome (OMIM:620331, 1/4)
- PROKR2: Septo-optic dysplasia spectrum (ORPHA:3157, occasional)
- NRAS: Large/giant congenital melanocytic nevus (ORPHA:626, frequent)
- RNF168 (ring finger protein 168): RIDDLE syndrome (OMIM:611943)
- ADAR: Aicardi-Goutières syndrome (ORPHA:51, frequent)
- ALDH3A2 (aldehyde dehydrogenase 3 family member A2): Sjögren-Larsson syndrome (ORPHA:816, very frequent)
- CILK1: Cranioectodermal dysplasia 6 (OMIM:621337, 3/3)
- PAX8: hypothyroidism, congenital, nongoitrous, 2 (OMIM:218700); Thyroid ectopia (ORPHA:95712, frequent)
- IFIH1: Aicardi-Goutières syndrome (ORPHA:51, frequent)
- ZNF341: hyper-IgE recurrent infection syndrome 3, autosomal recessive (OMIM:618282, 1/11)
- RNU7-1 (RNA, U7 small nuclear 1): Aicardi-Goutières syndrome (ORPHA:51, frequent); Aicardi-Goutieres syndrome 9 (OMIM:619487, 2/16)
- SOX5: Large/giant congenital melanocytic nevus (ORPHA:626, frequent)
- SMG8: Alzahrani-Kuwahara syndrome (OMIM:619268, 2/9)
- RNU4ATAC: microcephalic osteodysplastic primordial dwarfism type I (OMIM:210710, 1/10)
- BORCS8: neurodegeneration, infantile-onset, with optic atrophy and brain abnormalities (OMIM:620987, 2/5)
- NOD2: Blau syndrome (ORPHA:90340, frequent)
- RAG2: Omenn syndrome (ORPHA:39041, frequent)
- PCNT: Microcephalic osteodysplastic primordial dwarfism type II (ORPHA:2637, frequent)
- PTPN11: Noonan syndrome 1 (OMIM:163950, 5/107)
- FBXO22: Tayoun-Maawali syndrome (OMIM:621184, 2/15)
- SLC5A5: thyroid dyshormonogenesis 1 (OMIM:274400)
- PIGG: Wolf-Hirschhorn syndrome (ORPHA:280, frequent)
- FOSL2 (FOS like 2, AP-1 transcription factor subunit): aplasia cutis-enamel dysplasia syndrome (OMIM:620789, 3/11)
- FLG (filaggrin): Recessive X-linked ichthyosis (ORPHA:461, very frequent); autosomal dominant ichthyosis vulgaris (OMIM:146700)
- OSMR: amyloidosis, primary localized cutaneous, 1 (OMIM:105250)
- STS: Recessive X-linked ichthyosis (ORPHA:461, very frequent)
- ALK: Large/giant congenital melanocytic nevus (ORPHA:626, frequent)
- THRA: congenital nongoitrous hypothyroidism 6 (OMIM:614450)
- TWIST2: Ablepharon macrostomia syndrome (ORPHA:920, frequent); ablepharon macrostomia syndrome (OMIM:200110); Barber-Say syndrome (OMIM:209885, 3/12)
- TRHR: Resistance to thyrotropin-releasing hormone syndrome (ORPHA:99832, frequent)
- ALG11: ALG11-CDG (ORPHA:280071, occasional)
- PIGL: CHIME syndrome (OMIM:280000, 1/2)
- RNASEH2A: Aicardi-Goutières syndrome (ORPHA:51, frequent)
- TRIP4: congenital muscular dystrophy-respiratory failure-skin abnormalities-joint hyperlaxity syndrome (OMIM:617066, 4/4); Congenital muscular dystrophy-respiratory failure-skin abnormalities-joint hyperlaxity syndrome (ORPHA:486815, frequent)
- TINF2: dyskeratosis congenita, autosomal dominant 3 (OMIM:613990)
- GJB4: Erythrokeratodermia variabilis (ORPHA:317, frequent)
- KRT14: Naegeli-Franceschetti-Jadassohn syndrome (ORPHA:69087, frequent)
- MITF: Familial melanoma (ORPHA:618, frequent)
- POLD3: immunodeficiency 122 (OMIM:620869, 1/1)
- CTSC: Haim-Munk syndrome (ORPHA:2342, occasional)
- KRAS: cardiofaciocutaneous syndrome 1 (OMIM:115150, 1/2); Cardiofaciocutaneous syndrome (ORPHA:1340, very frequent)
- MPDU1: MPDU1-congenital disorder of glycosylation (OMIM:609180)
- TTC5: neurodevelopmental disorder with cerebral atrophy and variable facial dysmorphism (OMIM:619244, 2/8)
- CAST: peeling skin-leukonuchia-acral punctate keratoses-cheilitis-knuckle pads syndrome (OMIM:616295, 1/4)
- TRPM1: congenital stationary night blindness 1C (OMIM:613216, 3/6)
- ODC1: neurodevelopmental disorder with alopecia and brain abnormalities (OMIM:619075, 1/4)
- UBE2A: X-linked intellectual disability, Nascimento type (ORPHA:163956, very frequent); intellectual developmental disorder, X-linked, syndromic, Nascimento type (OMIM:300860, 3/3)
- ABCA12: Lamellar ichthyosis (ORPHA:313, very frequent)
- PGM2L1: neurodevelopmental disorder with hypotonia, dysmorphic facies, and skin abnormalities (OMIM:620191, 4/4)
- IDH1: Metaphyseal chondromatosis with D-2-hydroxyglutaric aciduria (ORPHA:99646, occasional)
- SLF2: Atelis syndrome 1 (OMIM:620184, 1/7)
- ABCA1: Tangier disease (OMIM:205400); Tangier disease (ORPHA:31150, frequent)
- PIGH: glycosylphosphatidylinositol biosynthesis defect 17 (OMIM:618010, 1/2)
- BAP1: Familial melanoma (ORPHA:618, frequent)
- CDKN2B: Familial melanoma (ORPHA:618, frequent)
- WNT10B: tooth agenesis, selective, 8 (OMIM:617073, 2/3)
- SPRED2: Noonan syndrome 14 (OMIM:619745, 1/4)
- NFKBIA: ectodermal dysplasia and immunodeficiency 2 (OMIM:612132, 1/1)
- DBR1: xerosis and growth failure with immune and pulmonary dysfunction syndrome (OMIM:620510, 1/1); Trichothiodystrophy (ORPHA:33364, occasional)
- KYNU: Hydroxykynureninuria (ORPHA:79155, frequent)
- CPLX1 (complexin 1): Wolf-Hirschhorn syndrome (ORPHA:280, frequent)
- RAF1: LEOPARD syndrome 2 (OMIM:611554); Noonan syndrome 5 (OMIM:611553, 8/23); Large/giant congenital melanocytic nevus (ORPHA:626, frequent)
- DCLRE1C: Omenn syndrome (ORPHA:39041, frequent)
- MPLKIP: Trichothiodystrophy (ORPHA:33364, occasional)
- LETM1 (leucine zipper and EF-hand containing transmembrane protein 1): Wolf-Hirschhorn syndrome (ORPHA:280, frequent)
- LSM11: Aicardi-Goutières syndrome (ORPHA:51, frequent)
- GTF2H5: Trichothiodystrophy (ORPHA:33364, occasional)
- SPEN: Radio-Tartaglia syndrome (OMIM:619312, 6/29)
- ITPR3: immunodeficiency 133 (OMIM:621254, 1/1)
- MYSM1: Congenital progressive bone marrow failure-B-cell immunodeficiency-skeletal dysplasia syndrome (ORPHA:508542, occasional); bone marrow failure syndrome 4 (OMIM:618116)
- TNFRSF1B: Classic mycosis fungoides (ORPHA:2584, very frequent); Sézary syndrome (ORPHA:3162, very frequent)
- BANF1: Nestor-Guillermo progeria syndrome (OMIM:614008, 2/2)
- LEF1 (lymphoid enhancer binding factor 1): Ectodermal dysplasia 17 with or without limb malformations (OMIM:621224, 5/13)
- CHD7: Omenn syndrome (ORPHA:39041, frequent)
- IL7R: Omenn syndrome (ORPHA:39041, frequent)
- FLG2: peeling skin syndrome 6 (OMIM:618084, 3/3)
- BRAF: cardiofaciocutaneous syndrome 1 (OMIM:115150, 1/2); Cardiofaciocutaneous syndrome (ORPHA:1340, very frequent); Large/giant congenital melanocytic nevus (ORPHA:626, frequent); 2 more
- ERCC5: Xeroderma pigmentosum (ORPHA:910, very frequent); Xeroderma pigmentosum-Cockayne syndrome complex (ORPHA:220295, very frequent)
- ZEB2: Large/giant congenital melanocytic nevus (ORPHA:626, frequent)
- XPC: Xeroderma pigmentosum (ORPHA:910, very frequent)
- ELOVL4: Spinocerebellar ataxia type 34 (ORPHA:1955, very frequent); ichthyosis, spastic quadriplegia, and impaired intellectual development (OMIM:614457, 2/2)
- KCTD1 (potassium channel tetramerization domain containing 1): scalp-ear-nipple syndrome (OMIM:181270, 2/17)

Genes in whose patients this phenotype was looked for and not seen (2):
- EMILIN1 (elastin microfibril interfacer 1): arterial tortuosity-bone fragility syndrome (OMIM:620908, 0/5)
- GTF2H4 (general transcription factor IIH subunit 4): (OMIM:621435, 0/1)

Identifier: HP:0000958
Synonyms: Xerosis
Parent terms: is a Abnormal skin morphology
